# negative regulation of behavior

Organism: Mus musculus
Source: Gene Ontology annotations
Aspect: biological process
Evidence codes: ISO sequence orthology

Any process that stops, prevents, or reduces the frequency, rate or extent of behavior, the internally coordinated responses (actions or inactions) of whole living organisms (individuals or groups) to internal or external stimuli.

Genes annotated directly (1):
- Esr2 (estrogen receptor 2 (beta)): involved in, ISO

Further genes annotated to more specific terms (38):
- Ada (adenosine deaminase)
- Adora1 (adenosine A1 receptor)
- Arrdc3 (arrestin domain containing 3)
- Cartpt (CART prepropeptide)
- Cck (cholecystokinin)
- Ceacam2 (CEA cell adhesion molecule 2)
- Crh (corticotropin releasing hormone)
- Crhr1 (corticotropin releasing hormone receptor 1)
- Crhr2 (corticotropin releasing hormone receptor 2)
- Dbn1 (drebrin 1)
- Drd1 (dopamine receptor D1)
- Drd2 (dopamine receptor D2)
- Esp22 (exocrine gland secreted peptide 22)
- Fto (FTO alpha-ketoglutarate dependent dioxygenase)
- Ghrl (ghrelin)
- Ghsr (growth hormone secretagogue receptor)
- Ins1 (insulin I)
- Ins2 (insulin II)
- Insr (insulin receptor)
- Lepr (leptin receptor)
- Mc4r (melanocortin 4 receptor)
- Mecp2 (methyl CpG binding protein 2)
- Napepld (N-acyl phosphatidylethanolamine phospholipase D)
- Nmu (neuromedin U)
- Npsr1 (neuropeptide S receptor 1)
- Npy2r (neuropeptide Y receptor Y2)
- Nr3c1 (nuclear receptor subfamily 3, group C, member 1)
- Pomc (pro-opiomelanocortin-alpha)
- Ptger1 (prostaglandin E receptor 1 (subtype EP1))
- Ptger3 (prostaglandin E receptor 3 (subtype EP3))
- Ptger4 (prostaglandin E receptor 4 (subtype EP4))
- Pyy (peptide YY)
- Retn (resistin)
- Rspo1 (R-spondin 1)
- Trh (thyrotropin releasing hormone)
- Trpc2 (transient receptor potential cation channel, subfamily C, member 2)
- Ttc21b (tetratricopeptide repeat domain 21B)
- Ucn (urocortin)

Identifier: GO:0048521
Synonyms: down regulation of behavior; down-regulation of behavior; downregulation of behavior
Parent terms: is a regulation of behavior; is a negative regulation of multicellular organismal process
Regulates: negatively regulates behavior
Child terms with annotated genes: negative regulation of circadian sleep/wake cycle, sleep (7); negative regulation of locomotion involved in locomotory behavior (4); negative regulation of male mating behavior (2); negative regulation of locomotor rhythm (1); negative regulation of circadian sleep/wake cycle, wakefulness (2); negative regulation of feeding behavior (24); negative regulation of behavioral fear response (3)
